# BICR16 UPPER AERODIGESTIVE TRACT

Organism: Homo sapiens
Source: Enrichr library Cancer Cell Line Encyclopedia
Set type: genes highly expressed in a cancer cell line relative to other lines
Resource: https://portals.broadinstitute.org/ccle/home

Genes (125):
KRTDAP, A2ML1, IL33R, S100A8, LOC100505841, PSD2, DUOX1, SPINK7, IL20RB, KRT6A, CRNN, PNLIPRP3, ALOX12B, HES2, SCD5, EDN2, CFAP251, SPACDR, IGFL1, SPRR2G, TEX44, TLR2, SLC22A12, PLD5, PER1,
IL36G, GBP6, HCG9, CIMIP4, CXCL13, KRT33B, SERPINB7, SCNN1G, KRT6B, LOC100506577, KRT13, SPRR1A, TTLL11, SMCP, LCE3D, SPRR2A, LOC283914, SPRR1B, SUN3, SCRN2, ZBTB16, CCT8L2, BEST2, SBSN, LOC253044,
NFE2L1, TGM1, ZNF474, PKP1, HSF2BP, KLK8, DUOXA1, LOC440173, KRT24, CLDND2, CXCL14, KRT14, WFDC21P, SPRR3, SPRR4, DSG3, LOC100507429, GRID2, PROP1, ALPP, LYLDT1, NLGN2, SULT1B1, HSPB3, CCDC116,
CHRNB3, SPINK6, S100A7A, NIPAL4, ECM2, KMT2E-AS1, ICAM5, IGFL2, DDX24, CAPNS2, KRT31, UVRAG-DT, ZNF750, LYNX1, CALML3, KRT17, IVL, MRPL10, RAB40A, TSC22D3, SUGT1P1, SMCO3, MMP28, RASL11B, SLURP1,
GLI4, LOC100506521, DSC3, KRT5, KLK7, APOBEC3A, TREM2, SERPINB13, CADM3, PI3, NKX6-1, SOX15, GH2, TGM4, KRT34, ZER1, KRT16, CYP4B1, LOC100289187, S100A12, SULT1E1, ALOXE3, PPP4R4, KRT6C, ZNF436-AS1
